positive regulation of muscle hypertrophy
Homo sapiens, Harmonizome dataset GO Biological Process Annotations 2015

Any process that activates or increases the frequency, rate or extent of muscle hypertrophy. (Gene Ontology, GO_0014742)

Link: http://amigo.geneontology.org/amigo/term/GO:0014742
Set type: biological process

Genes (15):
ADK, ADRB1, AGT, AKAP6, BMP10, CAMK2D, EDN1, IGF1, IL6ST, MTPN, PDE5A, PPP3CA, PRKCA, SLC9A1, TRPC3
